Organism: Homo sapiens
Source: DoRothEA, low-confidence levels D and E
Confidence scale: A (highest, curated) to E (lowest, predicted from motifs or co-expression)

Confidence E, positive mode of regulation (179):
ABCA13, ABCC3, ACP6, AP1G2, APBA2, ARHGAP11B, ARRDC1, ATAD5, B4GALNT2, BCL2L15, BRCA2, BRIP1, BUB1, C21orf58, C5orf34, CARD14, CASP2, CCDC125, CCDC138, CCDC15, CCDC150, CCDC57, CCDC88C, CCNB2, CCNF,
CDC20, CDC42BPG, CENPE, CENPK, CHAF1A, CHTF18, COL7A1, COQ4, CYB5R2, DCAF15, DEF6, DNAJC22, DOP1B, DSN1, EME1, EPHA1, EPM2AIP1, ERVW-1, ESCO2, FANCA, FANCD2, FANCM, FAT2, FBXO43, FOXM1,
FRK, FSIP2, FUT6, GINS1, GINS4, GPT, GRAMD1C, GRAMD2A, GSTO2, GTPBP3, HCAR1, HELLS, HES2, HHLA1, IZUMO2, KIF11, KIF14, KIF22, KIF2C, KNL1, KNTC1, KRABD5, KRTCAP3, L2HGDH, L3MBTL1,
LBHD1, LIG1, LIMK2, LPAR2, LPCAT4, LRRC45, LTB4R, MAB21L3, MAN1B1, MCF2L2, MCM5, MGME1, MMS22L, MREG, MSH5, MTBP, MYCL, NAA40, NEK8, NR1I2, NUF2, NUP43, NUP62CL, ORC6, OSBPL7,
PABPC1L, PARPBP, PASK, PCLAF, PGAP2, PGAP3, PLCZ1, PLK4, POLA2, POLE2, POLQ, PPIL2, PRC1, PROM2, PRR11, PRSS12, PSTK, PTK6, PTK7, QTGAL, RAD18, RAD51AP1, RAD9A, RDH13, REC8,
RECQL5, REEP4, RELCH, RRM2, SEMA4A, SEPSECS, SETD4, SGK2, SGO1, SH2D4A, SKA1, SLC16A6, SLC4A5, SLC52A1, SLC9A3, SPAG5, SPNS1, SPNS3, STIL, SULT1B1, SYCP2, SYTL1, TDP1, TEDC2, TICRR,
TMEM134, TMEM41B, TMEM98, TRAIP, TRIM59, TRMT2B, TROAP, UNK, VPS52, VSIG1, WDR11, WDR62, XRCC2, ZBTB8B, ZGRF1, ZNF254, ZNF296, ZNF43, ZNF431, ZNF587, ZNF675, ZNF681, ZNF682, ZNF700, ZNF714,
ZNF736, ZNF738, ZNF90, ZWILCH

Transcription factor: ZNF726 (zinc finger protein 726)
